COLO704 OVARY
Homo sapiens, Enrichr library Cancer Cell Line Encyclopedia

Set type: genes highly expressed in a cancer cell line relative to other lines
Resource: https://portals.broadinstitute.org/ccle/home

Genes (275):
SEPTIN4, AANAT, ABCG4, ACKR1, ACTL6B, ADCK1, ADCY1, ADD2, ADGRB3, ADGRV1, AIPL1, AMER2, AMER3, ANO2, AP3B2, APLP1, APOBEC2, ARHGDIG, ARL6, ARR3, ATCAY, ATOH7, ATP1A3, ATP1B2, BRSK2,
BSN, BTBD8, BTRC, C1QA, C7orf33, CABP5, CACNA2D1, CACNB2, CADM3, CAMTA1, CBLN1, CCDC141, CCDC177, CCSAP, CDH12, CDH22, CDHR1, CDK5R2, CDKL5, CELF3, CERS1, CHGA, CHGB, CHN2, CHODL,
CHRNA1, CNTNAP2, CNTNAP5, CORIN, CPLX3, CPNE6, CPNE9, CRB1, CRX, CSPG5, DAB1, DCC, DCX, DLL3, DOK6, DUSP26, DUSP7, DZANK1, EDIL3, ELFN1, ELOVL2, ELSPBP1, EMILIN3, EML5, ENTREP3,
EPHA8, ESRRG, ETNK2, EXOC3L1, FBLL1, FBXO10, FBXO28, FIMP1, FIZ1, FOXG1, FOXP2, FRZB, FSD1L, FSTL5, FUT9, GABRG2, GADD45G, GDAP1L1, GNAT2, GNB3, GNGT1, GNRHR, GPM6A, GPR137C, GRIP1,
GRM2, GSG1, GTF2I, GUCY1A2, HPCA, HS3ST5, HSDL1, ICA1L, IGDCC3, IGSF21, IMPG2, INSM2, IPO9, ISL2, KATNIP, KCNC1, KCND2, KCNH6, KCNJ11, KCNJ4, KCNK3, KCNRG, KIRREL2, KLHDC8A, KLHL32,
LBX1-AS1, LHFPL3, LHX4, LIN7A, LINGO1, LMO1, LMO3, LOC100128239, LOC100129961, LOC100130155, LOC100505639, LOC100506409, LOC157627, LOC254559, LPGAT1, LRRC4, M1, MAB21L1, MAK, MAPK8IP1, MAPK8IP2, MAST1, MATK, MCC, MEX3A,
MMD2, MSI1, MUM1, MYT1L, NAPB, NCKAP5, NDUFAF5, NEK2, NELL1, NEUROD1, NEUROD4, NKX3-2, NKX6-1, NLK, NPTX2, NRL, NRXN2, ONECUT1, OSBP2, OTX2, OTX2-AS1, PALMD, PAQR9, PCARE, PCBP4,
PCDHB3, PDC, PEX5L, PHF21B, PHYHIPL, PIN1, PIP5K1A, PIWIL2, PLA2G12B, PLPPR4, PLPPR5, PPEF1, PPFIA2, PPP4R4, PRPH2, PSTPIP1, RAB39A, RADIL, RAPGEF4, RBP7, RCOR2, RCVRN, RD3, REC8, RHBDL3,
RIPPLY2, RND2, ROM1, RORB, RP1, RP1L1, RS1, RTBDN, RUNDC3A, RUNDC3B, RXRG, SCG3, SCN3B, SCN4B, SEL1L2, SENP7, SERGEF, SERPINF1, SIAH3, SIX6, SLC12A5, SLC16A9, SLC17A7, SLC1A2, SLC27A6,
SLC29A4, SLC6A5, SMAD9, SMC1A, SNAP91, SNCB, SNHG9, SOX7, SRRM4, SST, SSTR2, ST6GALNAC5, ST8SIA3, STXBP5L, SUGP1, SVOP, SYNJ1, SYP, SYT14, TAL2, TBR1, TEX14, TEX15, THBS3, THBS4,
TIMM17A, TLCD3B, TMCC2, TMEM130, TMEM132E, TMEM145, TMEM169, TMEM266, TPH1, TPR, TRIM9, TSPAN9, UNC13A, USP2, USP49, WFDC1, ZDHHC22, ZFPM2, ZNF225, ZNF441, ZNF620, ZNF625, ZNF649, ZNF695, ZNF90
